Organism: Rattus norvegicus
Source: miRDB v6.0
Method: targets predicted by MirTarget, scored from 50 to 100; a score above 80 is most likely real

Predicted targets, score 80 to 90 (11):
- Lrguk (leucine-rich repeats and guanylate kinase domain containing)
- Lrfn5 (leucine rich repeat and fibronectin type III domain containing 5)
- Gphn (gephyrin)
- Pik3c2g (phosphatidylinositol-4-phosphate 3-kinase, catalytic subunit type 2 gamma)
- Cldnd1 (claudin domain containing 1)
- Pex13 (peroxisomal biogenesis factor 13)
- Nif3l1 (NGG1 interacting factor 3 like 1)
- Xk (X-linked Kx blood group antigen, Kell and VPS13A binding protein)
- Cyp2s1 (cytochrome P450, family 2, subfamily s, polypeptide 1)
- Rere (arginine-glutamic acid dipeptide repeats)
- Igtp (interferon gamma induced GTPase)

Predicted targets, score 90 to 100 (6):
Apc2, Ctdnep1, Hipk1, Parg, Rbm20, Saxol1

Transcript models since retired from RefSeq, score 80 or more (1):
- NM_001113787

microRNA: rno-miR-383-5p
